Organism: Homo sapiens
Source: miEAA, miRTarBase mature

microRNAs (2):
- hsa-miR-744-5p
- hsa-miR-335-5p

microRNA set: PGGHG
